Organism: Canis lupus familiaris
Source: miRDB v6.0
Method: targets predicted by MirTarget, scored from 50 to 100; a score above 80 is most likely real

Predicted targets, score 80 to 90 (37):
- ATG4D (autophagy related 4D cysteine peptidase)
- CADM3 (cell adhesion molecule 3)
- CALM3 (calmodulin 3)
- CCNYL1 (cyclin Y like 1)
- CFAP91 (cilia and flagella associated protein 91)
- FAM222B (family with sequence similarity 222 member B)
- FOXP4 (forkhead box P4)
- HDDC3 (HD domain containing 3)
- HIC2 (HIC ZBTB transcriptional repressor 2)
- KCNH6 (potassium voltage-gated channel subfamily H member 6)
- KLHL14 (kelch like family member 14)
- LOC100684878 (zinc finger protein 426)
- MCOLN3 (mucolipin TRP cation channel 3)
- MSN (moesin)
- MTCL2 (microtubule crosslinking factor 2)
- MYRF (myelin regulatory factor)
- NOP16 (NOP16 nucleolar protein)
- PACSIN1 (protein kinase C and casein kinase substrate in neurons 1)
- PALM (paralemmin)
- PLA2G6 (phospholipase A2 group VI)
- PPARD (peroxisome proliferator activated receptor delta)
- PREPL (prolyl endopeptidase like)
- PYGO2 (pygopus family PHD finger 2)
- RAB3A (RAB3A, member RAS oncogene family)
- RIMS4 (regulating synaptic membrane exocytosis 4)
- RPAP2 (RNA polymerase II associated protein 2)
- RTCB (RNA 2',3'-cyclic phosphate and 5'-OH ligase)
- SAMD4B (sterile alpha motif domain containing 4B)
- SLC36A1 (solute carrier family 36 member 1)
- SMUG1 (single-strand-selective monofunctional uracil-DNA glycosylase 1)
- SRGAP2 (SLIT-ROBO Rho GTPase activating protein 2)
- SRSF1 (serine and arginine rich splicing factor 1)
- SV2C (synaptic vesicle glycoprotein 2C)
- TAX1BP3 (Tax1 binding protein 3)
- TJAP1 (tight junction associated protein 1)
- TPM4 (tropomyosin 4)
- VAMP8 (vesicle associated membrane protein 8)

Predicted targets, score 90 to 100 (8):
CORO2B, PGLYRP1, ADGRL1, MED28, TMEM43, FIZ1, GSS, SLC20A2

Transcript models since retired from RefSeq, score 80 or more (70):
- XM_005618456
- XM_005618460
- XM_005618461
- XM_005621640
- XM_005621987
- XM_005621988
- XM_005621990
- XM_005622924
- XM_005622925
- XM_005624851
- XM_005624852
- XM_005624853
- XM_005624854
- XM_005625236
- XM_005626530
- XM_005627074
- XM_005627075
- XM_005627077
- XM_005629792
- XM_005632917
- XM_005632918
- XM_005633078
- XM_005636618
- XM_005639533
- XM_014106856
- XM_014106957
- XM_014107790
- XM_014107791
- XM_014108106
- XM_014108107
- XM_014108639
- XM_014108789
- XM_014110239
- XM_014110241
- XM_014110707
- XM_014110708
- XM_014110709
- XM_014110710
- XM_014111070
- XM_014111256
- XM_014112502
- XM_014112503
- XM_014112504
- XM_014112505
- XM_014112506
- XM_014112507
- XM_014112508
- XM_014113062
- XM_014114190
- XM_014114838
- XM_014116399
- XM_014116594
- XM_014116777
- XM_014116834
- XM_014117508
- XM_014118460
- XM_014118466
- XM_014120660
- XM_014121187
- XM_014121983
- XM_014122022
- XM_014122023
- XM_538625
- XM_540976
- XM_546303
- XM_546717
- XM_547162
- XM_547306
- XM_849532
- XM_863178

microRNA: cfa-miR-423a
